SEM1 (Homo sapiens): relations recorded in curated interaction databases

SEM1 interacts with ADRM1 (IntAct/BioGRID) [PMID 24811749, 28396413]; ANKRD36 (BioGRID) [PMID 35271311]; ARHGEF12 (BioGRID) [PMID 35271311]; ATXN2 (BioGRID) [PMID 24515614]; BAG1 (IntAct/BioGRID) [PMID 24811749]; BAG2 (IntAct/BioGRID) [PMID 24811749]; BAG3 (BioGRID) [PMID 23824909]; BAG6 (IntAct/BioGRID) [PMID 24811749]; BRCA1 (BioGRID) [PMID 17563742, 24013206]; BRCA2 (BIND/IntAct/DIP/BioGRID/HPRD) [PMID 10373512, 12228710, 16205630, 16239144, 22293751, 24013206 and 5 more]; CCDC39 (BioGRID) [PMID 24515614]; CKAP5 (BioGRID) [PMID 24515614]; CUL1 (IntAct/BioGRID) [PMID 24811749]; CUL2 (IntAct/BioGRID) [PMID 24811749]; CUL4B (IntAct/BioGRID) [PMID 24811749]; DDI2 (BioGRID) [PMID 35358511]; DDX39B (IntAct/BioGRID) [PMID 24811749]; DDX42 (BioGRID) [PMID 24515614]; DNAH6 (BioGRID) [PMID 24515614]; DNAI3 (BioGRID) [PMID 24515614]; DR1 (IntAct) [PMID 32814053]; ECPAS (IntAct/BioGRID) [PMID 24811749, 28396413]; EEF1A1 (BioGRID) [PMID 24515614]; EEF1A2 (BioGRID) [PMID 24515614]; EEF1G (BioGRID) [PMID 24515614].
SEM1 interacts with EEF2 (BioGRID) [PMID 24515614]; EIF3A (BioGRID) [PMID 24515614]; EIF3C (BioGRID) [PMID 24515614]; ENY2 (BioGRID) [PMID 35271311]; FBXO7 (IntAct/BioGRID) [PMID 24811749]; FEN1 (BioGRID) [PMID 24515614]; FKBP8 (BioGRID) [PMID 35271311]; FUS (IntAct) [PMID 32814053]; GRN (IntAct) [PMID 32814053]; GTF2B (IntAct) [PMID 32814053]; GTF3C3 (IntAct) [PMID 32814053]; HECTD1 (IntAct/BioGRID) [PMID 24811749]; HNF4A (BIND) [PMID 14988562]; HNRNPU (BioGRID) [PMID 24515614]; HSPA8 (BioGRID) [PMID 24515614]; HUWE1 (IntAct/BioGRID) [PMID 24811749]; INIP (BioGRID) [PMID 35271311]; INTS1 (BioGRID) [PMID 35271311]; INTS10 (BioGRID) [PMID 16239144, 35271311]; INTS11 (BioGRID) [PMID 16239144, 35271311]; INTS12 (BioGRID) [PMID 35271311]; INTS13 (BioGRID) [PMID 35271311]; INTS2 (BioGRID) [PMID 16239144, 35271311]; INTS4 (BioGRID) [PMID 16239144, 35271311]; INTS5 (BioGRID) [PMID 16239144].
SEM1 interacts with INTS6 (BioGRID) [PMID 16239144, 35271311]; INTS7 (BioGRID) [PMID 16239144, 35271311]; INTS8 (BioGRID) [PMID 16239144, 35271311]; INTS9 (BioGRID) [PMID 16239144, 35271311]; JPH3 (IntAct) [PMID 32814053]; LENG8 (BioGRID) [PMID 16239144, 35271311]; LRRK2 (IntAct) [PMID 32814053]; LTN1 (IntAct/BioGRID) [PMID 24811749]; MAP1LC3B (IntAct/BioGRID) [PMID 21900206]; MARCHF6 (IntAct/BioGRID) [PMID 24811749]; MCM3AP (IntAct/DIP/BioGRID) [PMID 22343721, 35271311]; MDN1 (BioGRID) [PMID 24515614]; NARF (BioGRID) [PMID 24515614]; NEDD8 (IntAct/BioGRID) [PMID 24811749]; NELFA (BioGRID) [PMID 35271311]; NELFCD (BioGRID) [PMID 35271311]; NF2 (IntAct) [PMID 32814053]; NSFL1C (IntAct/BioGRID) [PMID 24811749]; NUB1 (IntAct/BioGRID) [PMID 24811749]; NUDT21 (IntAct/BioGRID) [PMID 21900206]; OBI1 (IntAct/BioGRID) [PMID 24811749]; PAAF1 (IntAct/BioGRID) [PMID 24811749, 35271311]; PCID2 (IntAct/DIP/BioGRID/HPRD) [PMID 16189514, 16239144, 22343721, 24515614, 32296183, 35271311]; PIAS1 (BioGRID) [PMID 24515614]; POLR2A (BioGRID) [PMID 35271311].
SEM1 interacts with POLR2B (BioGRID) [PMID 16239144, 35271311]; POLR2C (BioGRID) [PMID 35271311]; POLR2D (BioGRID) [PMID 35271311]; POLR2K (BioGRID) [PMID 35271311]; POMP (IntAct/BioGRID) [PMID 24811749]; PRP4K (BioGRID) [PMID 24515614]; PRRC2A (IntAct/BioGRID) [PMID 24811749]; PRRC2C (IntAct/BioGRID) [PMID 24811749]; PSMA1 (IntAct) [PMID 30479383]; PSMA2 (IntAct/BioGRID) [PMID 18775730, 30479383, 35271311]; PSMA3 (IntAct) [PMID 30479383]; PSMA4 (IntAct/BioGRID) [PMID 30479383, 35271311]; PSMA5 (IntAct/BioGRID) [PMID 30479383, 35271311]; PSMA6 (IntAct/BioGRID) [PMID 18775730, 30479383]; PSMA7 (IntAct/BioGRID) [PMID 18775730, 30479383, 35271311]; PSMB1 (IntAct/BioGRID) [PMID 18775730, 30479383, 35271311]; PSMB2 (IntAct) [PMID 30479383]; PSMB3 (IntAct) [PMID 30479383]; PSMB4 (IntAct/BioGRID) [PMID 18775730, 30479383]; PSMB5 (IntAct) [PMID 30479383]; PSMB6 (IntAct) [PMID 30479383]; PSMB7 (IntAct) [PMID 30479383]; PSMC1 (IntAct/BioGRID) [PMID 15610744, 16239144, 18775730, 24811749, 30479383, 35271311]; PSMC2 (IntAct/BioGRID) [PMID 15610744, 16239144, 24811749, 30479383, 35271311]; PSMC3 (IntAct/BioGRID) [PMID 16239144, 24811749, 28396413, 30479383, 35271311].
SEM1 interacts with PSMC4 (IntAct/BioGRID) [PMID 15610744, 24811749, 30479383, 35271311]; PSMC5 (IntAct/BioGRID) [PMID 15610744, 16239144, 24811749, 30479383, 35271311]; PSMC6 (IntAct/BioGRID) [PMID 15610744, 16239144, 24811749, 30479383]; PSMD1 (IntAct/BioGRID) [PMID 15610744, 16239144, 18775730, 27342858, 30479383, 35271311]; PSMD10 (IntAct/BioGRID) [PMID 16239144, 24811749, 35271311]; PSMD11 (IntAct/BioGRID) [PMID 15610744, 16239144, 18775730, 24515614, 24811749, 27342858 and 3 more]; PSMD12 (IntAct/BioGRID) [PMID 16239144, 18775730, 24811749, 27342858, 30479383, 35271311]; PSMD13 (IntAct/BioGRID) [PMID 15610744, 16239144, 18775730, 24811749, 27342858, 30479383 and 1 more]; PSMD14 (IntAct/BioGRID) [PMID 16239144, 17323924, 18775730, 24811749, 27342858, 28396413 and 1 more]; PSMD2 (IntAct/BioGRID) [PMID 15610744, 16239144, 18775730, 27342858, 30479383, 35271311]; PSMD3 (IntAct/BioGRID) [PMID 15610744, 16239144, 17563742, 18775730, 24515614, 24811749 and 4 more]; PSMD4 (IntAct/BioGRID) [PMID 15610744, 16239144, 24811749, 27342858, 28396413, 30479383 and 1 more]; PSMD6 (IntAct/BioGRID) [PMID 17563742, 18775730, 24515614, 24811749, 27342858, 30479383 and 1 more]; PSMD7 (IntAct/BioGRID) [PMID 16239144, 18775730, 24811749, 27342858, 30479383]; PSMD8 (IntAct/BioGRID) [PMID 16239144, 18775730, 24811749, 27342858, 30479383]; PSMD9 (IntAct/BioGRID) [PMID 24811749]; PSME1 (IntAct/BioGRID) [PMID 24811749, 35271311]; PSME2 (IntAct/BioGRID) [PMID 24811749]; PSME3 (IntAct/BioGRID) [PMID 24811749]; PSME4 (IntAct/BioGRID) [PMID 24811749, 35271311]; PSMF1 (IntAct/BioGRID) [PMID 24811749]; PSMG1 (IntAct/BioGRID) [PMID 24811749]; PSMG2 (IntAct/BioGRID) [PMID 24811749]; PSMG3 (IntAct/BioGRID) [PMID 24811749]; RAD23A (IntAct/BioGRID) [PMID 19013454, 24811749].
SEM1 interacts with RAD23B (IntAct/BioGRID) [PMID 24811749, 28396413, 35271311]; RAD51 (BioGRID) [PMID 26833090, 28976962]; RAD52 (BioGRID) [PMID 31799622]; RBM15B (BioGRID) [PMID 24515614]; RBM33 (BioGRID) [PMID 24515614]; RIGI (BioGRID) [PMID 32513696]; RNF126 (IntAct/BioGRID) [PMID 24811749]; RNF181 (IntAct/BioGRID) [PMID 24811749]; RPA1 (BioGRID) [PMID 26145171]; RPF2 (BioGRID) [PMID 24515614]; RPN1 (IntAct) [PMID 24811749]; RPN2 (IntAct) [PMID 24811749]; RPS27A (BioGRID) [PMID 35271311]; SAC3D1 (BioGRID) [PMID 16239144]; SIN3A (BioGRID) [PMID 24515614]; SND1 (BioGRID) [PMID 24515614]; SNRNP200 (IntAct) [PMID 24811749]; SOD1 (IntAct) [PMID 32814053]; SPTLC1 (IntAct) [PMID 32814053]; STUB1 (IntAct/BioGRID) [PMID 24811749]; SUMO2 (IntAct/BioGRID) [PMID 24811749]; SUPT4H1 (BioGRID) [PMID 35271311]; SUPT5H (BioGRID) [PMID 35271311]; TAF1 (BIND) [PMID 12808131]; TAF2 (BioGRID) [PMID 24515614].
SEM1 interacts with TLN2 (BioGRID) [PMID 24515614]; TOP1 (BioGRID) [PMID 24515614]; TRIM33 (BioGRID) [PMID 24515614]; TXNL1 (IntAct/BioGRID) [PMID 24811749]; TXNRD1 (BioGRID) [PMID 24515614]; UBA7 (IntAct/BioGRID) [PMID 24811749]; UBB (IntAct) [PMID 30479383]; UBC (IntAct/BioGRID) [PMID 24811749, 34272906, 35358511]; UBE2G2 (IntAct/BioGRID) [PMID 24811749]; UBE2I (IntAct/BioGRID) [PMID 24811749]; UBE3A (IntAct/BioGRID) [PMID 24811749]; UBE3B (IntAct/BioGRID) [PMID 24811749]; UBE3C (IntAct/BioGRID) [PMID 24811749, 28396413, 35271311]; UBFD1 (IntAct/BioGRID) [PMID 24811749]; UBL4A (IntAct/BioGRID) [PMID 24811749]; UBLCP1 (IntAct/BioGRID) [PMID 24811749]; UBQLN1 (IntAct/BioGRID) [PMID 24811749]; UBQLN2 (IntAct/BioGRID) [PMID 24811749, 35271311]; UBQLN4 (IntAct/BioGRID) [PMID 24811749]; UBR1 (IntAct/BioGRID) [PMID 24811749]; UBR4 (IntAct/BioGRID) [PMID 24811749]; UBR5 (IntAct/BioGRID) [PMID 24811749]; UBR7 (IntAct/BioGRID) [PMID 24811749]; UCHL5 (IntAct/BioGRID) [PMID 24811749, 28396413, 35271311]; UFD1 (IntAct/BioGRID) [PMID 24811749].
SEM1 interacts with USP14 (IntAct/BioGRID) [PMID 24811749, 28396413, 35271311]; USP15 (IntAct/BioGRID) [PMID 24811749, 35271311]; USP38 (IntAct/BioGRID) [PMID 24811749]; USP7 (IntAct/BioGRID) [PMID 24811749]; VCP (IntAct/BioGRID) [PMID 24811749, 35271311]; YY1 (BioGRID) [PMID 24515614]; ZFAND2B (IntAct/BioGRID) [PMID 24811749].
SEM1 is in a complex with ADRM1 (IntAct) [PMID 14681455, 19489727, 29636472]; BRCA2 (CORUM) [PMID 16239144]; CETN2 (IntAct) [PMID 3378895, 14681455, 22307388]; CETN3 (IntAct) [PMID 3378895, 14681455, 22307388]; ENY2 (IntAct) [PMID 3378895, 14681455, 22307388]; INTS10 (CORUM) [PMID 16239144]; INTS11 (CORUM) [PMID 16239144]; INTS2 (CORUM) [PMID 16239144]; INTS4 (CORUM) [PMID 16239144]; INTS5 (CORUM) [PMID 16239144]; INTS6 (CORUM) [PMID 16239144]; INTS7 (CORUM) [PMID 16239144]; INTS8 (CORUM) [PMID 16239144]; INTS9 (CORUM) [PMID 16239144]; LENG8 (CORUM) [PMID 16239144]; MCM3AP (IntAct) [PMID 3378895, 14681455, 22307388]; PCID2 (IntAct) [PMID 3378895, 14681455, 22307388]; PSMA1 (IntAct) [PMID 14681455, 19489727, 29636472]; PSMA2 (IntAct) [PMID 14681455, 19489727, 29636472]; PSMA3 (IntAct) [PMID 14681455, 19489727, 29636472]; PSMA4 (IntAct) [PMID 14681455, 19489727, 29636472]; PSMA5 (IntAct) [PMID 14681455, 19489727, 29636472]; PSMA6 (IntAct) [PMID 14681455, 19489727, 29636472]; PSMA7 (IntAct) [PMID 14681455, 19489727, 29636472]; PSMB1 (IntAct) [PMID 14681455, 19489727, 29636472].
SEM1 is in a complex with PSMB2 (IntAct) [PMID 14681455, 19489727, 29636472]; PSMB3 (IntAct) [PMID 14681455, 19489727, 29636472]; PSMB4 (IntAct) [PMID 14681455, 19489727, 29636472]; PSMB5 (IntAct) [PMID 14681455, 19489727, 29636472]; PSMB6 (IntAct) [PMID 14681455, 19489727, 29636472]; PSMB7 (IntAct) [PMID 14681455, 19489727, 29636472]; PSMC1 (IntAct) [PMID 14681455, 19489727, 29636472]; PSMC2 (IntAct) [PMID 14681455, 19489727, 29636472]; PSMC3 (IntAct) [PMID 14681455, 19489727, 29636472]; PSMC4 (IntAct) [PMID 14681455, 19489727, 29636472]; PSMC5 (IntAct) [PMID 14681455, 19489727, 29636472]; PSMC6 (IntAct) [PMID 14681455, 19489727, 29636472]; PSMD1 (IntAct) [PMID 14681455, 19489727, 29636472]; PSMD11 (IntAct) [PMID 14681455, 19489727, 29636472]; PSMD12 (IntAct) [PMID 14681455, 19489727, 29636472]; PSMD13 (IntAct) [PMID 14681455, 19489727, 29636472]; PSMD14 (IntAct) [PMID 14681455, 19489727, 29636472]; PSMD2 (IntAct) [PMID 14681455, 19489727, 29636472]; PSMD3 (IntAct) [PMID 14681455, 19489727, 29636472]; PSMD4 (IntAct) [PMID 14681455, 19489727, 29636472]; PSMD6 (IntAct) [PMID 14681455, 19489727, 29636472]; PSMD7 (IntAct) [PMID 14681455, 19489727, 29636472]; PSMD8 (IntAct) [PMID 14681455, 19489727, 29636472]; SAC3D1 (CORUM) [PMID 16239144].